excess hypodermal cells WBPhenotype:0001643
Caenorhabditis elegans, WormEnrichr library Phenotypes WormBase 2018

Set type: genes associated with a phenotype

Genes (11):
wrm-1, aph-1, spn-4, mex-6, pop-1, glp-1, pos-1, aph-2, skn-1, mex-5, mex-3
